# HOXC4

Organism: Homo sapiens
Source: Harmonizome dataset Pathway Commons Protein-Protein Interactions
Set type: interacting protein
Association: protein-protein associations from low-throughput or high-throughput protein-protein interaction data
Measurement: association by data aggregation

homeobox C4. This gene belongs to the homeobox family of genes. The homeobox genes encode a highly conserved family of transcription factors that play an important role in morphogenesis in all multicellular organisms. Mammals possess four similar homeobox gene clusters, HOXA, HOXB, HOXC and HOXD, which are located on different chromosomes and consist of 9 to 11 genes arranged in tandem. This gene, HOXC4, is one of several homeobox HOXC genes located in a cluster on chromosome 12. Three genes, HOXC5, HOXC4 and HOXC6, share a 5' non-coding exon. Transcripts may include the shared exon spliced to the gene-specific exons, or they may include only the gene-specific exons. Two alternatively spliced variants that encode the same protein have been described for HOXC4. Transcript variant one includes the shared exon, and transcript variant two includes only gene-specific exons. [provided by RefSeq, Jul 2008] (NCBI Entrez Gene Database, 3221)

Genes (14):
ELMOD2, HTT, LYN, NSD3, POU2AF1, POU2F1, PRKDC, PRMT5, PRMT6, RNF32, SOX10, SUV39H1, XRCC5, XRCC6

Link: http://www.ncbi.nlm.nih.gov/gene/3221
